NR5A1 (nuclear receptor subfamily 5 group A member 1)
Homo sapiens, GTRD 20.06

Method: at least one ChIP-seq meta-cluster of the factor in the promoter, -1000 to +100 bp from the transcription start site

Bound genes (22):
- GLRA1 (glycine receptor alpha 1)
- CHIT1 (chitinase 1)
- ENSG00000261459
- ENSG00000279794
- ENSG00000279476
- ZNF747-DT (ZNF747 divergent transcript)
- SNAP25-AS1 (SNAP25 antisense RNA 1)
- CYB5R4 (cytochrome b5 reductase 4)
- HTR5A (5-hydroxytryptamine receptor 5A)
- BARHL1 (BarH like homeobox 1)
- MIR7-3HG (MIR7-3 host gene)
- TFRC (transferrin receptor)
- PKM (pyruvate kinase M1/2)
- WASH6P (WASP family homolog 6, pseudogene)
- ZNF747 (zinc finger protein 747)
- LINC02684 (long independently transcribed non-coding RNA 2684)
- SEMA7A (semaphorin 7A (JohnMiltonHagen blood group))
- MIR548AW (microRNA 548aw)
- GFI1B (growth factor independent 1B transcriptional repressor)
- TSC1 (TSC complex subunit 1)
- PALM (paralemmin)
- MIR6881 (microRNA 6881)
